negative regulation of cell cycle
Dictyostelium discoideum, Gene Ontology annotations

Any process that stops, prevents or reduces the rate or extent of progression through the cell cycle.

Identifier: GO:0045786
Synonyms: down regulation of progression through cell cycle; down-regulation of progression through cell cycle; downregulation of progression through cell cycle; negative regulation of cell cycle progression; negative regulation of progression through cell cycle
Parent terms: is a negative regulation of cellular process; is a regulation of cell cycle
Regulates: negatively regulates cell cycle
Child terms with annotated genes: negative regulation of cell cycle process (47); negative regulation of mitotic cell cycle (33); negative regulation of meiotic cell cycle (6)
Aspect: biological process
Evidence codes: ISS sequence or structural similarity

Genes annotated directly (1):
- rblA (Rb-like protein): acts upstream of or within, ISS

Further genes annotated to more specific terms (46):
DDB_G0293300, adprt1A, bub1, DDB_G0284731, DDB_G0285401, rad1, ifkC, bub3, DDB_G0286539, atr1, DDB_G0284175, DDB_G0287103, DDB_G0284387, DDB_G0269744, DDB_G0273201, rad9, ifkB, DDB_G0283337, DDB_G0284139, DDB_G0279597, DDB_G0279111, DDB_G0288367, mps1, DDB_G0270150, rad17,
DDB_G0279177, DDB_G0268216, rasB, mad1, dotA, DDB_G0283749, fhkB, fhkE, fhkC, mre11, cut5, DDB_G0284227, hus1, DDB_G0273727, DDB_G0279223, DDB_G0274195, DDB_G0279263, DDB_G0291842, mus81, fhkD, DDB_G0291133
